chemical synaptic transmission
Mus musculus, miEAA, miRPathDB GO Biological process mature

microRNAs (10):
mmu-miR-142a-5p, mmu-miR-1983, mmu-miR-1b-3p, mmu-miR-208a-3p, mmu-miR-208b-3p, mmu-miR-3074-1-3p, mmu-miR-3097-5p, mmu-miR-3964, mmu-miR-412-3p, mmu-miR-471-3p
